# GO0030215 semaphorin receptor binding

Organism: Homo sapiens
Source: miEAA, miRWalk GO mature

microRNAs (12):
hsa-miR-215-5p hsa-miR-192-5p hsa-miR-484 hsa-miR-19b-3p hsa-miR-98-5p hsa-miR-335-5p hsa-miR-214-3p hsa-miR-1-3p hsa-miR-375-3p hsa-miR-374b-5p hsa-miR-25-3p hsa-miR-30c-5p
